hsa-miR-17
Homo sapiens, Harmonizome dataset TargetScan Predicted Nonconserved microRNA Targets

microRNA 17. microRNAs (miRNAs) are short (20-24 nt) non-coding RNAs that are involved in post-transcriptional regulation of gene expression in multicellular organisms by affecting both the stability and translation of mRNAs. miRNAs are transcribed by RNA polymerase II as part of capped and polyadenylated primary transcripts (pri-miRNAs) that can be either protein-coding or non-coding. The primary transcript is cleaved by the Drosha ribonuclease III enzyme to produce an approximately 70-nt stem-loop precursor miRNA (pre-miRNA), which is further cleaved by the cytoplasmic Dicer ribonuclease to generate the mature miRNA and antisense miRNA star (miRNA*) products. The mature miRNA is incorporated into a RNA-induced silencing complex (RISC), which recognizes target mRNAs through imperfect base pairing with the miRNA and most commonly results in translational inhibition or destabilization of the target mRNA. The RefSeq represents the predicted microRNA stem-loop. [provided by RefSeq, Sep 2009] (NCBI Entrez Gene Database, 406952)

Link: http://www.targetscan.org/cgi-bin/targetscan/vert_70/targetscan.cgi?mirg=hsa-miR-17
Set type: microRNA
Association: target gene-microRNA associations predicted using nonconserved miRNA seed sequences
Measurement: association by computational motif search

Genes (349):
CERCAM, NR2E3, STARD8, TRDN, AUNIP, DUSP18, KAZN, C2CD4A, ATP12A, CNRIP1, TGM2, GPATCH2, RBM34, MCHR2, BTN3A1, WWP2, MRPL24, LIN7B, GLO1, ZIM3, C18orf32, MAP10, VPS53, MMP3, OLIG1,
FGL2, LMOD3, CHP2, ITSN2, TM2D2, AP4S1, CYP2U1, CNTNAP3B, SUSD1, RNF11, AGTPBP1, GABRA1, MUC17, BBIP1, CNTNAP3, SPACA4, SDC2, MMAA, SLC12A3, AGFG1, SGMS1, KLHL2, GBP3, PPP2R1B, ZSCAN26,
RPL17-C18orf32, GINS4, GCA, MIOS, RCCD1, ADAMTSL5, TRIM55, XIRP2, ABT1, MTPAP, PNPO, FIGNL1, MRPL43, SERF1B, LSM5, CEP70, NIPA1, RNASEL, SFR1, REEP5, SERF1A, CXCL6, C9orf72, ERAP1, VSX1,
NMUR2, MRGPRX3, DPYD, VCPKMT, FKBP5, PKHD1, BCL2L15, SYT10, LTV1, ZNF74, PTH, PDE1B, PNPLA4, CLEC4D, SLC11A1, TMEM138, STOM, TBC1D8B, PCDHAC1, CAAP1, COX8C, NR2C2AP, RD3, AGGF1, TMEM192,
TRAF4, COMMD6, SYT16, PSG3, PCDHA5, NPHP3, FAM53A, SLC2A2, C8orf34, ANTXR1, PCDHAC2, PCDHA4, PCDHA7, FNBP1L, PCDHA6, PCDHA1, PCDHA3, PCDHA2, PCDHA8, PCDHA9, DLEC1, PCDHA10, PCDHA11, PCDHA12, PCDHA13,
NXF1, FBXO31, GNB4, PXDN, SCLT1, C1orf52, MED17, CASP8, SENP1, RPGR, CLEC12B, DPY19L3, CNTN3, MSTO1, ADAT2, PEX16, RBM12B, ABCA10, FBXL22, VWA8, LONP2, PCDH15, CTSK, SZT2, KLK7,
ZKSCAN4, KCNH8, RNH1, HIP1R, MPZL2, SHTN1, CTAGE4, TMEM154, EDA2R, TRIM22, ABCG2, CTAGE9, ALG6, CTSS, EPHA5, EIF2S1, ARHGAP5, PATE2, GALNT3, GNPDA2, IHO1, MYO5C, GGCX, ENSA, IFIT5,
F2RL3, GNPTAB, C21orf58, RPS6KA5, KRT23, APRG1, GPCPD1, ARSL, ESR1, MSR1, PIGM, NFE2L1, UTS2B, CTAGE6, PON2, BUD23, CLXN, CNOT4, CAMK2N1, UFD1, NLRP3, KRT76, BCL10, PUDP, FCMR,
LIAS, ZBTB38, OLFM3, NPL, ARL13B, PDZD11, SDHAF2, NAPEPLD, GOLM1, UCP3, ESS2, CMTR2, ANGEL2, NOSTRIN, TEX56P, SPECC1, PRDM6, APBB2, TNFRSF10B, ZNF12, MLC1, DORIP1, HTR5A, NSD2, ADHFE1,
BDH1, C6orf141, PAF1, SUGP2, DMP1, LRRC10, APOBEC4, CPNE1, CYP4V2, SCARA5, PELO, AGTR2, SRGAP2, PF4V1, DNAH12, FBXL5, RSAD2, TCEAL7, MMP23B, UBE2B, MAGI3, SART1, MYO10, C16orf89, MYO19,
ZNF239, SMAD1, EIF5A2, OR2W5, COA5, FBLN1, CYP4F3, FIBIN, FBXO40, ATP8B1, PPP3CA, ITPRID2, SLK, ZNF671, USP47, INPP5F, ZFP3, ATP2B1, AGA, SCN2B, ZNF445, LAMTOR5, METTL14, BRWD1, RNASEH2B,
KMT5B, MICU3, SPARC, HRH4, CCDC137, RASSF6, BTN3A2, H2AJ, MAN1C1, OR7D2, SLC35F5, SLTM, SEMA4D, USP9X, CCP110, CHRNA7, AHCTF1, SCRN3, CHRFAM7A, PTGES3, PLEKHG7, UBE3A, GMEB1, PTGER3, PAG1,
C11orf58, NFATC2IP, PKMYT1, SPIDR, DCUN1D5, GPR26, RFXAP, STBD1, AOPEP, LINC01565, HESX1, ABRA, KIF14, PDGFD, HNF4G, STK33, STK11IP, DHRS12, GIPC2, CORIN, TMEM220, PTGER4, NUTM2G, CYBRD1, FAM110C,
KIAA0319, IPO8, ZNF473, HARS1, P2RY6, CLSTN1, LRRC45, ANKRD28, RBBP7, GPKOW, ADARB1, S1PR2, WDR33, DNM1L, C8A, NIBAN1, LHFPL3, GUCY1A1, C3orf52, MOG, EEPD1, KBTBD8, MVK, AADAC
